Organism: Homo sapiens
Source: ChEA3 tissue library, other lower GI
Content: genes co-expressed with the factor in samples of this tissue

Co-expressed genes (300):
TAS2R20, MIER3, DNAJB14, ZNF700, SNX16, TLCD4-RWDD3, CHUK, MIS12, PAXBP1, SHLD2, PPM1A, ZNF17, STXBP3, FNBP1L, ZBTB1, SLC35A5, TMEM167A, ZNF181, SLC35A1, GABPA, SUCLA2, IGIP, CBR4, RCOR3, ZNF441,
ZNF112, CEPT1, MBTD1, LAMTOR3, SLC25A24, YOD1, ZNF41, ZNF180, ZNRF2, TAF5, MYSM1, PAN3, MTMR7, MAP3K2, STAM2, TRAPPC13, RANBP6, PRPF39, ENPP4, PAQR3, FASTKD1, BIRC2, TAF1A, TRMT13, RP11-488L18.4,
ZNF443, CH17-258A22.4, ZNF33A, CD46, FBXO3, LRRC40, AGPS, MAP4K3, UHMK1, RCHY1, PPP4R1L, ELOCP19, KANSL1L, PLEKHF2, RABGGTB, CHIC1, MFSD8, ZNF107, FAM76B, ZNF28, SNX14, RPS6KB1, MINDY3, ZBTB11, TAS2R14,
MFN1, LIG4, DCUN1D1, EXOC8, CTD-2062F14.2, FAR1, PDIK1L, CARNMT1, FBXL3, DDX6, BROX, WDR44, PRDM10, PDE6C, ORC2, RNF139, ELMOD2, GTF2H2C_2, INSIG2, PCMTD1, ZNF721, ZNF12, ZDHHC21, MFAP3, FPGT,
NRBF2P5, CTC-493P15.2, CCNJ, ZNF75D, VPS54, UBA6, RBM45, ODR4, EIF4EP1, CERT1, ZBTB6, ETNK1, ZNF24, MOB1A, ERI1, RP11-835E18.4, ALG10B, PTBP3, BTBD10, LARP4, TRAPPC8, ZNF624, IKZF5, RMP64, SLC25A40,
DCAF17, MTFR1, ABHD13, ZNF420, UBA5, NUFIP2, ZBTB26, YTHDC2, RBAK, PP2D1, TUBE1, C2CD5, PCMTD2, AACSP1, USPL1, SCOC, DENND6A, ALG6, SIRT1, AGL, TMEM65, HNRNPU, MASP2, AC008914.1, AASDHPPT,
NPIPB9, ZNF182, TWF1, KLHL28, GNRH1, RP11-536L3.4, RPRD1A, SLC25A46, LYSMD3, FASTKD3, ATG5, ADSS2, RNF14, FSD1L, WDR89, PLPP6, ZDHHC17, TIGD7, HAUS6, DDHD2, TAS2R6P, MANEA, LEMD3, ZFP62, ZNF256,
FBXO11, ZNF655, RC3H2, SMC6, AC005517.3, ZNF654, ZNF780B, FMR1, AC069282.6, RNF138, MICU2, IMPG1, PAIP1P1, CNOT6, SMIM15, ZMPSTE24, MIER1, TMEM181, NXT2, INTS2, ZBTB33, CALM2P2, CCDC117, PTAR1, PGGT1B,
TBC1D15, BNIP2, RAB18, ZNF137P, DYNC1LI2, PKN2, WDR5B, PRKAA1, MCTS2, KLHL9, EFCAB7, RP3-468K18.6, CPEB3, NPM1P25, RP11-192M23.1, POLI, SLC19A2, PNRC2, ZBTB41, SMIM13, PPP4R3B, CTAGE7P, ZHX1, TRAPPC6B, ZDHHC23,
RBM26, SOCS4, ZDHHC20, PPP2R2A, FHIP2A, SPPL2A, ZNF326, B4GALT6, ORMDL1, NAA30, ZBED5, STRN, ANKRD18EP, RASA2, TBK1, MARCHF7, PPM1B, ATG4C, BCAS2, ZNF140, ZNF204P, ZBTB44, WDSUB1, SMAD4, ZNF816-ZNF321P,
YWHAZ, G2E3, CAPN7, PDCD6IP, ARPP19, TMX3, SLC10A5, CTD-2331H12.5, FCF1P2, SLC68A2P, LRRC70, CCNC, RP11-474D14.2, UBE2D3, GTF2A1, ABCA11P, FBXO30, GPR85, SACM1L, VAMP4, CMTR2, FCHO2, AC008746.5, NUDT12, LTN1,
TADA1, YIPF6, KLHL7, RP11-814E24.3, HYCC2, HCFC2, ANKRD13C, UBA3, PEX1, GRPEL2, CLK4, ATAD1, ITCH, KCTD9, FAM8A1, UBL3, EMC2, TENT2, CASD1, TRIM23, TRUB1, OPA1, BZW1, UBE2W, PPTC7

Transcription factor: ZNF823 (zinc finger protein 823)
